Organism: Homo sapiens
Source: BloodGen3 blood transcription modules
Method: co-expression across 16 blood transcriptome conditions

Genes (24):
DMTN, LOC284422, GATA1, FBXO7, TPGS2, PDZK1IP1, TSPAN5, LOC440359, PHOSPHO1, TRIM10, TESC, DPM2, HEMGN, MYL4, HMBS, TGM2, LOC441081, VWCE, KEL, ASCC2, SESN3, MBNL3, HAGH, RUNDC3A

Module: M11.3 Erythrocytes
Module aggregate: A37
